Gene set: thbd
Species: Homo sapiens
Database: Harmonizome dataset GeneRIF Biological Term Annotations
Description: thrombomodulin. The protein encoded by this intronless gene is an endothelial-specific type I membrane receptor that binds thrombin. This binding results in the activation of protein C, which degrades clotting factors Va and VIIIa and reduces the amount of thrombin generated. Mutations in this gene are a cause of thromboembolic disease, also known as inherited thrombophilia. [provided by RefSeq, Jul 2008] (NCBI Entrez Gene Database, 7056)
Set type: biological term
Association: gene-biological term associations from literature-supported statements describing functions of genes
Measurement: association by literature curation

Genes (8):
- THBD (thrombomodulin)
- F7 (coagulation factor VII)
- CRP (C-reactive protein)
- TFPI (tissue factor pathway inhibitor)
- CYP2C9 (cytochrome P450 family 2 subfamily C member 9)
- SERPINC1 (serpin family C member 1)
- VKORC1 (vitamin K epoxide reductase complex subunit 1)
- PROC (protein C, inactivator of coagulation factors Va and VIIIa)
